Organism: Homo sapiens
Source: Enrichr library InterPro Domains 2019
Set type: genes whose proteins contain a domain or belong to a family
Resource: https://www.ebi.ac.uk/interpro/

Genes (9):
- TGM2 (transglutaminase 2)
- TGM6 (transglutaminase 6)
- TGM5 (transglutaminase 5)
- TGM4 (transglutaminase 4)
- TGM1 (transglutaminase 1)
- EPB42 (erythrocyte membrane protein band 4.2)
- TGM3 (transglutaminase 3)
- TGM7 (transglutaminase 7)
- F13A1 (coagulation factor XIII A chain)

Set: Transglutaminase, N-terminal
